hsa-miR-4486
Homo sapiens, Harmonizome dataset TargetScan Predicted Nonconserved microRNA Targets

Link: http://www.targetscan.org/cgi-bin/targetscan/vert_70/targetscan.cgi?mirg=hsa-miR-4486
Set type: microRNA
Association: target gene-microRNA associations predicted using nonconserved miRNA seed sequences
Measurement: association by computational motif search

Genes (491):
HCN2, INMT, GINS3, C4orf36, TMC1, P2RY11, IER5, PADI2, TTC9, GARRE1, ACOXL, PPAN-P2RY11, LCNL1, KHDC3L, DEXI, PAX2, IL17RA, SLITRK2, TP73, STAG3L2, PCBP4, CD81, ADM5, JADE1, IGSF11,
GFER, C20orf203, APOBEC3D, TMPRSS4, LRRC8A, GATA4, SNX15, NUTF2, RXFP3, RPS24, KCNN1, MICALL1, CLSPN, SLC26A1, GJB3, ALG12, STARD13, DENND6B, MARVELD1, RPRM, RBPMS2, NBEAL2, MRPL28, DGKZ, BRF1,
IGFBP3, RCC1, SGSM2, HTRA3, PDPK1, TRIM6, GAS1, PARVG, MVB12B, HEYL, DUSP18, RUNX1, SLC5A5, ZNF621, STEEP1, SPON1, STMP1, SPMIP5, ZNF713, GPR132, NUDT15, NDUFC2, RNF222, CNOT6, SHISA7,
CCDC125, ZNF554, EPB41L4B, LINC01465, APOL2, MYO1D, SHF, TVP23C, PLEK, CYGB, ADAMTS2, ZNF587, SLC41A2, C1orf210, TMEM25, EMILIN1, VWA1, PPID, GFRAL, PAK6, KRTAP4-9, MILR1, COX6B2, CAMLG, MS4A10,
CAPN9, TAF8, IL2RA, TIMM10B, KCNH4, FZD1, TRMT13, NOCT, ETV1, DNAL4, ZMPSTE24, MAFK, PKD1, CPSF2, TADA3, SLC15A1, HPSE, FTO, SNAPC3, ADIPOQ, TRIM13, TMEM176B, AUNIP, ZBTB3, GGA2,
SERF1A, GNAO1, TMEM143, SERF1B, MOAP1, GPANK1, ARHGAP11A, TLL1, APOL6, INPP5B, GTF2IRD2, MOSPD2, ASB4, SS18L1, ZNF431, ZNF765, BNIPL, MTR, SACK1H, CD300LG, FOXQ1, SLC30A6, SLC30A5, ORAI2, B3GALT6,
TPMT, GDF10, MYBPC1, MMP24, GYPC, ZFP82, CHRNB4, GTF2IRD2B, CCNF, PRRX2, VSTM4, GLB1L3, HOGA1, NUMBL, MYLK3, FUT2, MRAS, CEP128, ZNF493, UFM1, MPIG6B, NEK2, INPP4A, PKD2, GSDMC,
ZNF696, SEZ6, LLGL1, MSMO1, MYL12B, MOB3A, KCNE4, RRP15, TERF1, NF2, MRPL42, SKA1, SLX4, LONRF3, GLB1L2, WHAMM, IQSEC3, PDE6B, HLA-DQA1, HDAC11, FOXD4L6, FOXD4L1, FOXD4L3, PHF5A, SCAMP4,
EMILIN2, TMEM209, FMO5, CNNM3, HOXA13, ZNF623, FOXD4L5, CACNG3, LOC100506688, PTGR3, ITPRID1, DRC8, FOXD4L4, R3HDM4, VPS53, PACS1, AQP6, CACNA1I, SUSD3, SLC16A4, SMAD6, LMOD1, LRTOMT, LINC03122, SIGLEC8,
ERCC1, ZNF345, ABCF3, NUDT19, LGI3, STAG3L1, TMEM37, CATSPER2, SIN3A, DENR, POU3F1, MMRN2, PCBD2, EOGT, C16orf54, ORC1, CPE, MED12L, STIL, NANP, MYO5C, RBM19, ENPP3, TMPRSS11F, SPN,
MS4A3, FEZ1, TNFAIP8L2-SCNM1, SCML2, KCTD12, LOC200726, ITPR3, C7, FOXRED2, TSG101, GLUD1, PPP2R5B, CDH17, CASP8, IFI30, DRC2, TRIM52, WIPI2, EXTL3, TOMM5, GP9, DBH, ABCC1, MAN1A2, NUP43,
MCF2, ZNF318, ARRDC3, IBA57, FAM114A1, SCNM1, SMG6, MUC21, PPP1R3F, DENND2B, CFAP418, KDM2B, IRF7, ASXL3, FGD2, RAB11FIP2, LAMC2, SLC36A2, HLA-DRB5, EOLA1, RASGRP4, ZNF835, TBC1D22B, REXO1, MVK,
ZNF850, EML5, UBE2N, TRIM9, PPM1M, KCTD19, YTHDF1, CCL17, EPB41L4A, ARID1B, DPH3, LYNX1, RALGAPB, GARIN3, NTNG2, CHRNA7, TPI1, CARNMT1, ZNF772, ALK, ASCL4, LTB, ANKFY1, KCNAB3, CSF1,
ZNF213, ANK3, UAP1L1, FYN, CARMIL1, BBS5, S1PR2, IGDCC4, FERRY3, ITGA11, BCKDHB, PAPLN, ZNF282, DPH3P1, SIRAL2, PNKD, OLR1, HRNR, ALDH3B2, ZNF662, MDM2, RAB14, CLDN11, LIMA1, ANKRD29,
CORO1B, APBA1, AQP9, PLEKHH1, SLC60A1, ARHGEF26, EMP2, FBXO44, SCARB2, TPD52, IQSEC1, LCN12, ZSWIM7, MCF2L2, NME6, CYP4V2, ARSB, MED16, ICAM1, SLC11A1, MTHFSD, XTBD1, RDH10, GCGR, TMEM41B,
OSCP1, PUS10, LRFN1, ACTMAP, HEPN1, TFAP2A, SRFBP1, RYBP, TAT, CCP110, EHD2, CFAP144, ZNHIT6, SLC22A14, SLC39A13, FBXO47, ZDHHC11, ETNK2, RTRAF, TBCCD1, APOL1, ALS2, CT62, STAC2, TNIP1,
PPP1R1A, CYB5R3, SEC14L1, DAD1, TRIM5, TKFC, ZCCHC8, PRPF31, IFI35, RFT1, ACSF3, RTKN, CMTM3, TANC1, ZNF506, GTPBP1, BPGM, TRPC1, C22orf46P, MCUR1, GPR37L1, TMEM174, SLU7, TFE3, MZF1,
SPICE1, PLPPR4, PUDP, IQGAP1, NBPF14, PTPMT1, HJURP, GMIP, ZMYM4, GALNT9, AGBL4, SREK1IP1, TSPAN9, RAB36, NBPF15, HMHB1, SLC10A3, UNK, SPG7, APC2, TAL2, MXRA5, AHI1, ME3, ZNF81,
NANOG, CENPV, RWDD4, CCDC142, HSD17B13, GPR62, PABPC4, LRRC25, CDKAL1, XYLB, ARIH1, MCMDC2, KAZN, SYCP2, CRACDL, SPCS3, IPO9, IFI6, KCNE5, RABL2A, PTGER4, FABP2, SNX6, HEG1, ACP2,
ISM1, CHSY1, GGACT, FASTKD2, TMC5, SLC25A13, MRM3, CLPS, RIPK1, GSTT1, ME1, EIF2AK2, UNC5A, TMEM132C, COLEC10, DDX11
